# pulmonary valve morphogenesis

Organism: Homo sapiens
Source: Harmonizome dataset GO Biological Process Annotations 2025
Set type: biological process
Association: gene-biological process associations from curated gene annotations
Measurement: association by literature curation

The process in which the structure of the pulmonary valve is generated and organized. (Gene Ontology, GO_0003184)

Genes (20):
ADAMTS19, ADAMTS5, BMP4, GJA5, HEY1, HEY2, HEYL, JAG1, NANOS3, NFATC1, NOTCH1, NOTCH2, ROBO1, ROBO2, SLIT2, SMAD2, SMAD6, STRA6, TBX20, TGFB2

Link: http://amigo.geneontology.org/amigo/term/GO:0003184
